axon midline choice point recognition
Xenopus laevis, Gene Ontology annotations

The recognition of molecules at the central nervous system midline choice point by an axon growth cone; this choice point determines whether the growth cone will cross the midline.

Identifier: GO:0016199
Parent terms: is a axon choice point recognition
Aspect: biological process
Evidence codes: IEA electronic annotation; ISS sequence or structural similarity

Genes annotated directly (3):
- app.L (amyloid beta precursor protein L homeolog): acts upstream of or within, ISS
- robo1.L (roundabout guidance receptor 1 L homeolog): acts upstream of or within, IEA
- robo1.S (roundabout guidance receptor 1 S homeolog): acts upstream of or within, IEA
